Organism: Rattus norvegicus
Source: Rat Genome Database disease ontology annotations
Further genes annotated only to more specific terms: 535
Evidence codes: ISO sequence orthology

Genes annotated directly (11):
- Cdc42 (cell division cycle 42): ISO from CTD PMID:24747643
- Cdkn2a (cyclin-dependent kinase inhibitor 2A): ISO from CTD PMID:24747643
- Ctnnb1 (catenin beta 1): ISO from CTD PMID:24747643
- Gnas (GNAS complex locus): ISO from CTD PMID:24747643
- Gnrh1 (gonadotropin releasing hormone 1): ISO from CTD PMID:19261682
- Gnrhr (gonadotropin releasing hormone receptor): ISO from CTD PMID:19131502
- Prkaca (protein kinase cAMP-activated catalytic subunit alpha): ISO from CTD PMID:24747643
- Ptgs2 (prostaglandin-endoperoxide synthase 2): ISO from CTD PMID:15492235
- Rb1 (RB transcriptional corepressor 1): ISO from CTD PMID:24747643
- Tp53 (tumor protein p53): ISO from CTD PMID:24747643
- Tshr (thyroid stimulating hormone receptor): ISO from CTD PMID:19131502

Disease: Adrenal Gland Neoplasms
Tumors or cancer of the ADRENAL GLANDS.
Identifier: DOID:9000362
Synonyms: adrenal gland neoplasm; adrenal neoplasm; adrenal neoplasms; neoplasm of adrenal gland; tumor of the adrenal gland
Parent terms: is a Endocrine Gland Neoplasms; is a adrenal gland disease
Child terms with annotated genes: adrenal gland cancer (532); Adrenal Cortex Neoplasms (539)
